microRNA set: NONHSAG045515
Species: Homo sapiens
Database: miEAA, NPInter mature

microRNAs (4):
- hsa-miR-208a-3p
- hsa-miR-208b-3p
- hsa-miR-423-5p
- hsa-miR-499a-3p
